Organism: Homo sapiens
Source: ChEA3 tissue library, muscle
Content: genes co-expressed with the factor in samples of this tissue

Co-expressed genes (300):
FBXL4, FNIP1, ROCK2, ELK4, MORC3, SNX13, ATG2B, CEP350, NRIP1, HECTD1, UBR2, CDKAL1, MBNL2, MED13, VPS13C, VCPIP1, FBXW7, CEP85L, CAPN7, ZBED6, TUBGCP5, ZFX, TTC21B, ZFYVE9, MIGA1,
BICRAL, MLH3, YTHDC2, ECPAS, HCFC2, GIGYF2, UBE3A, PCMTD1, LTN1, TOGARAM1, TRAPPC8, MBNL1, SPAG9, IKZF2, TRIP11, ARFGEF1, USP24, ARNT, BRD10, NR1D2, ANKAR, RANBP2, PCF11, DIAPH2, WDR7,
ZC3H12C, SMAD4, APC, DPP8, SPPL2A, PIK3R4, APPL1, SOS2, PTPN4, RALGAPA1, HOOK3, JAK2, TRAPPC11, PYGO1, N4BP2L2, USF3, NFIB, TSC1, CACUL1, AKAP9, ZNF407, ZNF782, VPS8, DCUN1D1, MYO9A,
ZBTB20, POLK, HIVEP2, MAP3K2, RIF1, USP47, LRP6, SIX4, BLTP1, RORA, TDRD3, NEK10, MYCBP2, PEX13, CPED1, TCP11L2, MAP4K3, FGD4, SCAF8, RPS6KA3, VPS13A, SPG11, USO1, ZBTB44, PPM1A,
PIK3CA, CREBRF, PRKG1, IBTK, FOXN2, ATL2, DDI2, HERC1, ACOX1, ATG14, VPS13D, PCM1, FCHO2, ESR1, ZNF510, LNPEP, DOCK4, STAG1, DMXL1, RBL2, CLIP4, PURA, ZNF573, RUFY3, PHC3,
CLASP2, ZNF484, SAMD8, TPP2, ZXDA, EYA4, GOLGA4, UBN2, KRIT1, MED13L, UBR5, CRYBG3, RGPD8, REV1, MIA2, SMARCA2, BORCS5, ANO6, BRWD1, RNF169, B3GALNT2, RP11-454F8.2, F8, RB1CC1, USP40,
EXOC4, ZNF236, FEM1C, RTTN, ATP8A1, PALS2, KANSL1L, IHO1, CLCC1, ARHGAP10, ABCA5, DYRK1A, CRNKL1, LIFR, FAM185A, PRKAA2, USP15, MKLN1, OTUD7B, ASH1L, AC096949.1, ICE1, PIKFYVE, ELF2, XRN1,
CACNA2D1, ENDOD1, KCNJ2, NEB, BCL2L13, INVS, CAMSAP2, ANKRD26, MAP3K4, ZBTB11, CHD9, LMBRD2, WDR70, NR3C2, ZNF398, PPP1R3A, ZNF17, BBS2, FILIP1L, KLHL24, APLF, KMT2C, TMEM131L, SIM1, KIF1B,
RP11-176H8.1, TMEM131, HERC3, GCFC2, TNKS2, STRN3, BLTP3B, LNPK, ZBTB38, PTPN14, RC3H1, ATP8A2P2, NFIA, SAR1B, ZC3H6, SOX6, CYLD, USP25, CLIP1, PCDHGA9, RALGAPA1P1, ZNF680, BIRC6, NHLRC2, ZNF577,
RP11-213G2.3, XIAP, FAM185BP, TMEM14EP, ZNF25, SLC7A2, EXOC8, SNRK, DENND4A, DENND4C, AFTPH, KPNA4, KLHL8, AASDH, MAP2K6, KCNRG, ERBIN, ZYG11B, ZNF568, ABCA10, CMYA5, ZNF189, KIF16B, ZRANB3, MRPS30,
KLHL27, RALGAPA2, CCDC7, PUS10, INO80, ANKRD12, ANO5, GALK2, LATS1, LONP2, AP1G1, RAPGEF6, DST, INO80D, PDE7A, CH17-472G23.4, SP4, ICE2, PCDHGB8P, XRRA1, DNAJC16, TAS2R19, PREX2, ZFHX4, MDN1,
ADAM20, ZCCHC4, RICTOR, NBEAL1, PPM1L, SYNE1, ASAH2B, PDE4D, ABCA6, RIMKLBP2, SLCO5A1, TXNRD3, USP32, UBR1, SNTB2, ZDHHC2, PTPRB, ZNF148, SLC49A4, RNF13, PALMD, HSPBAP1, UBR3, TRIM23, CLASP1

Transcription factor: NR3C1 (nuclear receptor subfamily 3 group C member 1)
